PMC12464728-HSR2-8-e71283-s008.pdf-354-ETS1_ETS1
Homo sapiens, Harmonizome dataset Rummagene Transcription Factor Associations 2026

Study: PMC12464728
Set type: transcription factor
Association: gene-transcription factor associations from automated text-mining of biomedical literature
Measurement: association by text-mining

Genes (46):
- ZBTB46 (zinc finger and BTB domain containing 46)
- ZNF80 (zinc finger protein 80)
- ZBTB11 (zinc finger and BTB domain containing 11)
- ZNF177 (zinc finger protein 177)
- PLAGL1 (PLAG1 like zinc finger 1)
- LTF (lactotransferrin)
- CREB3L1 (cAMP responsive element binding protein 3 like 1)
- NR3C1 (nuclear receptor subfamily 3 group C member 1)
- ZNF747 (zinc finger protein 747)
- MEOX1 (mesenchyme homeobox 1)
- CEBPZ (CCAAT enhancer binding protein zeta)
- ZNF219 (zinc finger protein 219)
- ALX1 (ALX homeobox 1)
- NFYC (nuclear transcription factor Y subunit gamma)
- CEBPG (CCAAT enhancer binding protein gamma)
- ZBTB1 (zinc finger and BTB domain containing 1)
- TBX4 (T-box transcription factor 4)
- ZBTB37 (zinc finger and BTB domain containing 37)
- PBX2 (PBX homeobox 2)
- MITF (melanocyte inducing transcription factor)
- HOXA3 (homeobox A3)
- HOXA6 (homeobox A6)
- HNF1B (HNF1 homeobox B)
- ASCL2 (achaete-scute family bHLH transcription factor 2)
- ZNF79 (zinc finger protein 79)
- MAFK (MAF bZIP transcription factor K)
- ZNF625 (zinc finger protein 625)
- MTF2 (metal response element binding transcription factor 2)
- HOXA13 (homeobox A13)
- TP73 (tumor protein p73)
- TBX1 (T-box transcription factor 1)
- IRX1 (iroquois homeobox 1)
- GLI3 (GLI family zinc finger 3)
- ZBTB44 (zinc finger and BTB domain containing 44)
- ZNF439 (zinc finger protein 439)
- POU4F1 (POU class 4 homeobox 1)
- GLI2 (GLI family zinc finger 2)
- STAT6 (signal transducer and activator of transcription 6)
- ALX4 (ALX homeobox 4)
- SOX6 (SRY-box transcription factor 6)
- ZNF90 (zinc finger protein 90)
- ZNF136 (zinc finger protein 136)
- KLF4 (KLF transcription factor 4)
- HOXA9 (homeobox A9)
- NPAS2 (neuronal PAS domain protein 2)
- FOXL2 (forkhead box L2)
